Organism: Gallus gallus
Source: miEAA, KEGG mature

microRNAs (4):
- gga-miR-130a-3p
- gga-miR-199-5p
- gga-miR-2131-5p
- gga-miR-23b-5p

microRNA set: ErbB signaling pathway
